Set: Raji
Species: Homo sapiens
Database: Harmonizome dataset GDSC Cell Line Gene Expression Profiles
Set type: cell line
Association: gene-cell line associations by differential expression of gene across cell lines
Measurement: gene expression by microarray

High expression (282):
SENP6, MYLIP, TAF4B, CEPT1, IGHV1-69, NOAZFP, COX7A2, POLR3K, EIF2S3, NSA2, TCEA1, PPP1R8, NECTIN1, RCC1, ITGAE, IFI30, LY9, P2RX5, THAP9, ZDHHC14, MAT1A, LDHB, HADH, FGR, SEPTIN7,
CLEC4A, PTH, MTO1, PARK7, PALS2, RAB9BP1, COMMD1, SPP2, HNRNPC, CD27, SLC2A5, EIF2S2, CYP2A13, HINT1, SDHB, CDCA3, ZPBP, CCDC82, RPL11, GRM7, PPA1, RPL3, CR2, METAP1, AICDA,
E2F5, UBE2J1, RPL22, RGS19, GNA13, HOXB1, CRLF3, GGTLC2, MRPL20, KIAA0509, GNG7, EIF3E, RPL13A, CHI3L2, SLC29A1, FSTL4, OXA1L, IDH3B, CRYBB2, HSPD1, ZBTB25, TMSB4Y, POLR3G, CRNN, ANP32CP,
CYP2E1, KMT5A, RPL17, CLEC2D, SLC25A6, ZFY, RPL4, ENO1, EIF5A, DELEC1, IKZF3, RNF126, SWAP70, SLC25A5, ATP5PB, UQCRB, MAPK8, PABPC3, NTSR2, RPS7, KCNH4, RGS13, BTF3, RPL31, TRGV5,
RHOH, CCNC, MDM4, PTEN, GRHPR, SMAD5-AS1, CD38, PNLIPRP1, LILRB1, PHB2, ITIH1, MRPL34, UIMC1, HSD17B6, GAPDH, YBX1, IGKC, IMP4, NAP1L1, TACR3, ITGB1BP2, SUPV3L1, PDK1, KRT38, EPPIN,
CWC25, ME2, EEF1B2, COX7A2L, FOLR2, SGPP1, TRPV5, MC5R, RPL10A, BCL2L11, PPP1R2, ANKS1B, ASIP, CD48, PEX5, HSPA4, PRDM2, HP1BP3, MS4A1, C1QBP, KRTAP5-9, TREM2, APIP, GHRHR, ADGRD2,
PTMA, OR2J3, LIAS, SELE, AMFR, MCUB, CCNB1IP1, BMP2K, GPN2, YAF2, CD80, WDR77, SPIB, MDH2, SS18L2, CD70, BPIFA1, DUSP2, CCL25, FOXI1, RPL7, SLC25A32, TNFRSF13B, PAPOLB, RBM39,
RPL9, NUP153, DRD4, ZNF273, ANP32B, RPL30, PITX3, DPYS, RACK1, CD83, PTAFR, KIF2A, RIPK2, MARCHF1, RGS1, ZNF157, CD180, VDAC2, ZNF142, GABARAPL2, PLEK, RAD23B, TPO, KCNN3, RPL3L,
KLRG1, BANK1, CD79B, RPL6, CCL18, LDHAL6B, CD53, ATP5F1A, FBXO42, HLA-DOA, HLA-DPB1, BFSP2, LNPEP, PDZRN4, RPS10, ELK4, RPS12, ATP8A1, NEUROD4, ARFRP1, NACA, DNASE1, TRAF6, RWDD1, KLHL7,
SNHG3, RNF17, HMGB2, RPS17, SPARCL1, GRAP, TBCA, PFDN4, SLAMF1, CXCR5, NCR2, FAM30A, ZNF277, PITPNM3, NFKBIE, SNRPD2, PRMT1, TANK, GLUD2, RSL1D1, BTBD1, NOL9, CYP2F1, MALT1, TEC,
ARF1P1, PMS2P1, EPS15P1, IRAG2, PTTG2, ZNF267, QARS, SLC25A3, RPL29, SMC6, CCR8, EIF4A1, IGHM, ALDH5A1, GPR173, KIF3A, IGLJ3, TRIT1, GJA5, PPP1CC, APOF, CYCS, RRS1, H2AC13, VDAC1,
CADPS, EIF4B, AHCY, DIO1, LRTM1, PSMG2, PTDSS1

Low expression (315):
MAP2K5, CBY1, RCN1, EXD2, NUP214, LIMA1, ATRN, PCBP4, RNF121, PANX1, RPS6KC1, SEMA4F, GIPC1, QSOX1, EIF4EBP1, IQCE, ABHD10, CORO1B, SDHC, NCSTN, BIN1, CELSR2, MAPK7, CPD, WIZ,
SPATA20, DIP, LMAN2, HMGN3, QDPR, STOML1, CHPT1, ZNF512B, ARHGEF11, ULK1, CTSB, WSB2, EXTL3, CACNB3, GNS, ZNF623, SEMA3C, BBS1, RAB11FIP5, TM7SF3, SHB, BMP15, ROGDI, HDAC5, TMEM45A,
EGLN2, ZNF211, TMEM106B, DHX57, CEP70, CCNE1, ZNF302, CDK2AP1, AGGF1, NUBPL, MACF1, ZNF280D, CAMTA2, ADGRL1, SCAPER, PLXND1, SLC31A2, NCLN, ERLIN2, FAH, DUSP3, SPRED2, SLC25A24, SYNJ2BP, RRP15,
KIF13B, CKB, LRP5, GPC1, DOLK, LRP6, PRMT7, HBEGF, DENND5A, PLEKHA1, BLZF1, TSPAN5, XAB2, SEMA6A, ZSCAN26, SPA17, GALNT11, PATJ, STAT1, ACTN1, VANGL1, WDR70, NAGK, PSMD2, RGS5,
GNPDA1, ACP2, CLTB, ARHGAP1, PHYH, OCRL, MAF, H1-10, NKX3-1, PON2, ZNF230, SH3PXD2A, ASH2L, LEPROT, PINK1, LARP6, NDRG2, TOR1AIP1, YES1, ZNF134, SELENOW, RNF41, CRTC3, SCHIP1, RUSC1,
CADM4, SHTN1, TBC1D16, SLC11A2, AMDHD2, RARB, EPHX1, PPP2CB, ADGRA3, COPG1, PIGZ, ALG12, HOMER1, AAK1, CAPN5, TBC1D15, HSPB1, ADCY9, KDELR3, SOCS6, RDX, SNX24, HIP1, SPRY2, SPATS2L,
BCAM, OS9, NUCB1, TBC1D4, ZNF212, DLG5, BTBD3, ZMYND11, PDLIM2, DVL3, RNF40, PICK1, MORC2, BACE1, SRC, VPS45, ZNF112, NOSIP, ARHGEF10L, LDLRAP1, B9D1, C1QL1, ADGRL2, RHOC, WDR25,
PC, SORD, HEBP2, DHX32, ADCY6, CCS, PALS1, DEDD, LONRF3, HDAC4, ITM2C, S100A6, KIFBP, FAF2, POU6F1, FUBP3, RFPL3, DNAL4, CSPG5, PCGF2, PDK2, UROD, ACOX1, BATF3, LGALS3BP,
IGSF3, RNF2, CTSK, CAMK2N1, ZNF222, SNF8, RNF170, CPOX, OPTN, CDKN1C, UGGT2, OXTR, SIX2, PTPRK, DBN1, CDC42BPB, ANXA1, TPM1, CEP170B, LIMD1, ZBTB39, DGCR8, SORBS3, SAA4, ITGB5,
MKNK1, ZSWIM8, TMEM185B, GATA3, GOLM1, ADRA1A, LMCD1, PPP1R3D, MOSPD1, FAM89B, ABCB9, P4HA2, PLOD3, MEX3D, CUZD1, CHMP6, BPGM, SMURF2, CTNS, ARL1, OSBPL1A, RPRD2, ADD1, BLVRA, VPS37B,
TTC31, HEXIM1, PSRC1, SLC17A7, LRP5L, IGHMBP2, TMBIM4, MRFAP1L1, HDLBP, TNFRSF25, KLHL22, FJX1, NCOR1, TNFRSF1A, TEAD3, ZNF185, MYL6, EFHC1, SLC22A5, TIMP2, GAB2, ETV4, NMB, HYAL2, ADCY7,
MVP, BEX3, ARHGEF17, ZFYVE16, CLN8, GOLGA3, ULK2, CREB3L2, TNFRSF11B, KLF5, CANT1, EPN2, EPB41L4B, MCOLN1, ENO2, AP5Z1, WWTR1, CTDSPL, PXMP4, MAP4K3, LACTB2, HYI, SRBD1, TMF1, FOXD1,
RBKS, ZNF205, CALCOCO2, USP33, VPS54, AGO4, CASKIN2, CTSO, ATP7B, TMEM132A, RASAL2, AMACR, NUAK1, PEX11A, KLF4
